Gene list: Increased Susceptibility To Induced Colitis MP:0008537
Species: Mus musculus
Database: Enrichr library MGI Mammalian Phenotype Level 4 2024
Set type: genes associated with a phenotype
Resource: http://www.informatics.jax.org/

Genes (107):
Oca2, Tff3, Ern2, Btk, Tlr9, Adam17, Dmbt1, B3gnt6, Trpv5, Tvp23b, Apoa4, Muc2, Aqp3, Tbx21, Mmp7, Lrba, Slc24a3, Entpd8, Inava, Klf5, Muc13, Mir139, Ptgs1, Slc5a2, Camk2g,
Nlrp6, Il10, Mst1, Mbtps1, Tcf7l2, Trp53inp1, Ace2, Il33, Gatm, Myo1d, Pglyrp1, Il22, Rasa1, Tmem258, Mep1a, Ereg, Tnip1, Slc44a4, Dsg2, Cyld, Il17re, Lypd8, Il6, Rigi, Atg16l1,
Clcnka, Nos3, Misp, Zfp148, Slc9a8, Tg, Nfkb1, Col3a1, Dnajc3, Arhgap17, Pglyrp3, Ccr2, Retnlb, Pglyrp2, Slc26a4, Tlr5, Gpr35, Fem1a, Adamdec1, Anxa1, Adamts18, Rnf186, Gpr15, Yap1, Pycard,
Nfil3, Nfe2l2, Myd88, Cdh17, Akr1b10, Il18, Sigirr, Nr5a2, Il23a, Nek8, Tnfaip3, Prkcd, Abcc4, Ffar2, Pls1, Tktl1, Insr, Pglyrp4, Fam3d, Tigar, Tnfaip8, Vdr, Fndc4, Gpa33, Il6st,
Cuedc2, Agr2, Il17b, Tlr2, Rnf20, Gcnt3, Ptgs2
